Organism: Canis lupus familiaris
Source: Gene Ontology annotations
Aspect: biological process
Evidence codes: IEA electronic annotation

Genes annotated directly (1):
- CALB1 (calbindin 1): involved in, IEA

GO term: metanephric connecting tubule development
The process whose specific outcome is the progression of the metanephric connecting tubule over time, from its formation to the mature structure. The metanephric connecting tubule is a tubular segment of the metanephric nephron; it connects the distal convoluted tubule to the collecting duct in the metanephros.
Identifier: GO:0072286
Synonyms: metanephric connecting duct development
Parent terms: is a connecting tubule development; is a metanephric nephron tubule development
